# HP_SKEWFOOT

Organism: Homo sapiens
Source: MSigDB 2026.2.Hs, Human Phenotype Ontology

Skewfoot. A type of flat-foot characterized by hindfoot abductovalgus, metatarsus adductus, and Achilles tendon shortening. The predominant radiographic findings include forefoot adduction with lateral subluxation of the navicular on the talus and heel valgus. Very abnormal shoe wear is noted on the medial side. Calluses occur under the metatarsal heads and the head of the plantar-flexed talus. [PMID:9916191]

Members (10):
- ATP1A2 (ATPase Na+/K+ transporting subunit alpha 2)
- ATP1A3 (ATPase Na+/K+ transporting subunit alpha 3)
- CACNA1A (calcium voltage-gated channel subunit alpha1 A)
- MT-TL2 (mitochondrially encoded tRNA leucine 2 (CUN))
- NDRG1 (N-myc downstream regulated 1)
- RHOBTB2 (Rho related BTB domain containing 2)
- SCN2A (sodium voltage-gated channel alpha subunit 2)
- SLC1A3 (solute carrier family 1 member 3)
- SLC26A2 (solute carrier family 26 member 2)
- SLC2A1 (solute carrier family 2 member 1)

Exact source: HP:0032649
